# L-methionine transmembrane transporter activity (GO:0015191)

Organism: Mus musculus
Source: miEAA, GO Annotations indirect mature

microRNAs (9):
mmu-miR-707, mmu-miR-324-3p, mmu-miR-3473c, mmu-miR-377-3p, mmu-miR-7b-5p, mmu-miR-362-3p, mmu-miR-149-5p, mmu-miR-329-3p, mmu-miR-342-3p
